BIOCARTA_MTA3_PATHWAY
Homo sapiens, MSigDB 2026.2.Hs, BioCarta pathways

Downregulated of MTA-3 in ER-negative Breast Tumors. Approximately 30% of breast carcinomas lack ER expression. Presumably, these breast cancers become estrogen independent through genetic alterations that bypass the requirement for ER-dependent stimulation of cell proliferation. As such estrogen receptor is a key regulator of proliferation and differentiation in mammary epithelia and represents a crucial prognostic indicator and therapeutic target in breast cancer. Mechanistically, estrogen receptor induces changes in gene expression through direct gene activation of a number of genes (cathepsin D, HSP27 (heat shock protein 27,000 kDa, aldolase A, dehydrogenase, alpha-tubulin, and glyceraldehyde-3-phosphat, Pdzk1, Greb ets) and also through the biological functions of target loci. The product of human MTA3 has been identified as an estrogen-dependent component of the Mi-2/NuRD transcriptional corepressor in breast epithelial cells and demonstrate that MTA3 constitutes a key component of an estrogen-dependent pathway regulating growth and differentiation. The absence of estrogen receptor or of MTA3 leads to aberrant expression of the transcriptional repressor Snail, a master regulator of epithelial to mesenchymal transitions. Aberrant Snail expression results in loss of expression of the cell adhesion molecule E-cadherin, an event associated with changes in epithelial architecture and invasive growth. MTA3 is the mechanistic link between estrogen receptor status and invasive growth of breast cancers.

Members (18):
ALDOA, CDH1, CTSD, ESR1, GAPDH, GREB1, HDAC1, HSPB1, HSPB2, MBD3, MTA1, MTA3, PDZK1, SNAI1, SNAI2, TUBA1A, TUBA3C, TUBA4A
